GO term: immunoglobulin transcytosis in epithelial cells mediated by polymeric immunoglobulin receptor
Species: Rattus norvegicus
Database: Gene Ontology annotations
Description: The process of transporting polymeric IgA and polymeric IgM immunoglobulin, via transcytosis mediated by the polymeric immunoglobulin receptor (pIgR), from the basolateral surface to apical surface of an epithelial cell. At the apical surface the immunoglobulin binding portion of the pIgRis cleaved and remains bound to the transported immunoglobulin as secretory component (SC). The same process is used for the transport and excretion of IgA immune complexes to the luminal surface of the mucosa.
Identifier: GO:0002415
Synonyms: antibody transcytosis mediated by pIgR; immunoglobulin transcytosis mediated by pIgR
Parent terms: is a immunoglobulin transcytosis in epithelial cells; part of mucosal immune response
Aspect: biological process
Evidence codes: IBA biological aspect of ancestor; IEA electronic annotation; ISO sequence orthology; ISS sequence or structural similarity

Genes annotated directly (2):
- Pigr (polymeric immunoglobulin receptor): involved in, ISS; IBA; ISO
- Rab17 (RAB17, member RAS oncogene family): involved in, IEA; ISO
